Organism: Homo sapiens
Source: miEAA, NPInter mature

microRNAs (7):
hsa-miR-200c-3p, hsa-miR-96-5p, hsa-miR-182-3p, hsa-miR-429, hsa-miR-1271-3p, hsa-miR-200b-5p, hsa-miR-409-5p

microRNA set: NONHSAG025975
